# skeletal muscle atrophy

Organism: Mus musculus (genes given as human orthologs)
Source: Harmonizome dataset MPO Gene-Phenotype Associations
Set type: phenotype
Association: gene-phenotype associations from phenotyping studies of knockout mice
Measurement: association by various assays depending on phenotype

acquired diminution of the size of skeletal muscle tissue associated with wasting as from death and reabsorbtion of cells, diminished cellular proliferation, decreased cellular volume, pressure, ischemia, malnutrition, reduced function or malfunction, or hormonal changes; occurs with age, immobilization, weightlessness, malnutrition or denervation (Mammalian Phenotype Ontology, MP_0009417)

Genes (28):
AGRN, ALS2, AR, BARX2, CHAT, CHRNE, CLP1, DES, H6PD, HOXC10, IGHMBP2, ITGA7, LAMC1, LDB3, MTM1, MYH4, NDRG1, NOTCH3, PLA2G6, RRM2B, SCN4A, SELENON, SLC18A3, TCAP, TTN,
TTPA, VEGFA, WASF1

Link: http://www.informatics.jax.org/searches/Phat.cgi?id=MP:0009417
